Organism: Homo sapiens
Source: Harmonizome dataset GO Biological Process Annotations 2023
Set type: biological process
Association: gene-biological process associations from curated gene annotations
Measurement: association by literature curation

Genes (28):
- CYLD (CYLD lysine 63 deubiquitinase)
- MYO1C (myosin IC)
- CCN3 (cellular communication network factor 3)
- PYDC2 (pyrin domain containing 2)
- PPM1B (protein phosphatase, Mg2+/Mn2+ dependent 1B)
- TSPAN6 (tetraspanin 6)
- RELA (RELA proto-oncogene, NF-kB subunit)
- BMP7 (bone morphogenetic protein 7)
- UACA (uveal autoantigen with coiled-coil domains and ankyrin repeats)
- NLRP3 (NLR family pyrin domain containing 3)
- HDAC9 (histone deacetylase 9)
- TRIM40 (tripartite motif containing 40)
- ADGRG3 (adhesion G protein-coupled receptor G3)
- CPNE1 (copine 1)
- IFI35 (interferon induced protein 35)
- SPI1 (Spi-1 proto-oncogene)
- PPM1A (protein phosphatase, Mg2+/Mn2+ dependent 1A)
- C1QTNF3 (C1q and TNF related 3)
- NLRP12 (NLR family pyrin domain containing 12)
- DDX3X (DEAD-box helicase 3 X-linked)
- NLRC3 (NLR family CARD domain containing 3)
- TMSB4X (thymosin beta 4 X-linked)
- MKRN2 (makorin ring finger protein 2)
- TRIM60 (tripartite motif containing 60)
- ZC3H12A (zinc finger CCCH-type containing 12A)
- TRIM15 (tripartite motif containing 15)
- NLRP2 (NLR family pyrin domain containing 2)
- ADIPOR1 (adiponectin receptor 1)

Gene list: negative regulation of NIK/NF-kappaB signaling
Any process that stops, prevents or reduces the frequency, rate or extent of NIK/NF-kappaB signaling. (Gene Ontology, GO_1901223)
Link: http://amigo.geneontology.org/amigo/term/GO_1901223
